Organism: Homo sapiens
Source: Harmonizome dataset GAD Gene-Disease Associations
Set type: disease
Association: gene-disease associations curated from genetic association studies
Measurement: genetic association by data aggregation from genome-wide association and other genetic association studies

Genes (7):
CLRN1 ADGRV1 CDH23 USH1C MYO7A USH2A USH1G

Gene set: usher syndrome
A syndrome characterized by a combination of hearing loss and visual impairment. (Human Disease Ontology, DOID_0050439)
